Organism: Homo sapiens
Source: TFLink, small- and large-scale evidence (part 1 of 3)

Targets (9892):
SLC6A3, ABCC3, KRTAP1-3, COXFA4L2, CKAP2, AGXT, PPM1K, MTHFSD, FAM182B, RBL2, DMPK, DEMA1, PLAG1, JPT2, SLC2A13, DMKN, DDR2, ARFIP1, BRF2, NSUN6, OR13J1, PRKD2, ARID3A, GAL3ST1, GOLPH3,
TDRD7, IL18, NRIP2, OR6Y1, POFUT3, ECH1, IL17A, RIN2, ELOVL7, REPS1, ZNF460, GCA, RPA3, PPP1CB, SLC7A7, RPL24, COG3, SUCLA2, RBM45, GNAL, LIMK1, NELFE, RFLNA, DENND5A, PURG,
GABRA2, ASZ1, PSMB2, PPP4R1, TMCC3, KLHDC1, OSBPL6, ROPN1, UBA6, TRAF6, COX7A1, SUB1, INIP, INO80B, HIKESHI, NUDCD2, ARFGAP3, ADGRL3, LGI2, CRYGD, PPP1R10, C19orf53, RALA, ACAT1, C5AR1,
ASB8, PLSCR2, EFR3A, BEST2, ZMYM6, DOCK6, KRTAP4-8, ALKBH4, ARPP21, SYNGAP1, RABIF, PDE6H, PPM1B, ZNF875, AMER1, TSPAN33, SLC6A6, RBM5, UBE2F, CAPN1, TBC1D7, OVCA2, CEBPE, C22orf46P, CYREN,
KRTAP9-1, CEP72, ZNF585A, USP20, MINPP1, SPAG8, PPP1R3D, TENT2, RMI2, GBA1, ZNF530, YTHDF1, SVIL, WDR74, STARD8, RRP9, USP19, FDX1, THSD7A, ZBTB14, IGLV3-9, NFX1, WDR44, SLTM, RPL22,
MTCP1, BEX2, PAPOLA, CIAO2B, LRRC27, AZIN1, FASTK, NDUFA8, TMEM254, KDM5B, TMEM222, WWP1, C11orf91, SSR4, SLFN12L, TRIM25, CFAP61, MAPKAPK5, RASAL2, PABPN1L, HABP2, TSPAN19, EPCAM, KCNIP2, HYCC2,
GNPDA2, ZNF229, AARS2, EPS15L1, USP32, SCN1A, SEMA3C, ATAD3A, EMC3, SIPA1L3, KMT5A, STAT1, TFCP2L1, WSCD1, LRATD1, PSCA, CIITA, MGST3, PCOLCE, CHRND, GTF3C3, USP30, CCDC106, NAV2, SKIC8,
CTTNBP2, PKLR, NOTCH4, SDSL, PLEKHM3, XBP1, THRAP3, E2F2, SAMD13, PLCB2, DAD1, B4GALT3, TICAM2, ZC3H6, AKAP12, NAPB, IQGAP2, PTPRS, CD46, LAMB1, PXN, TXN, SPINT2, ABI3, CALM3,
ITGB5, RWDD3, SPATA1, RGSL1, MUC12, ATP6V0D1, PCDH7, TRBV29-1, PVALB, MYCN, BICDL1, AFDN, CTIF, DLEU1, ARMH4, PON3, HMMR, SMARCD3, CYB561D2, PSMD12, TINAG, LILRB2, UBAP2, MRS2, MARCOL,
CENPB, HSD11B1L, SNX5, TASP1, GCHFR, HERPUD1, NR4A1, TRAT1, CHRNG, POLR2D, RSF1, UBA3, ABAT, SNX10, PEX11B, UGGT2, DSCAM, ZBED5, CASP6, DDX25, TRAPPC10, TBC1D20, STAT2, TMEM132A, ENTREP1,
KLHL4, CNPY1, OR4K17, FAM149A, CEP104, VCP, CEP89, ULBP1, B9D2, MISO1, SEMA4D, TANGO2, PRAMEF9, KCNJ4, GALNT6, PHF6, APELA, KLHL10, MYO1C, LRRC43, OLFM1, ASXL2, PLAA, FBXO11, PABPC1L,
HAGH, SLC5A5, CCDC57, CPT2, MRPL24, TTLL10, GAL3ST3, GTF3C1, MCOLN1, CEP164, PRR5L, DCLRE1A, YWHAQ, SPAST, HMGA2, HIP1R, CDH22, ATXN3, H2BC11, MTIF2, IGFBP3, LEMD3, MUC3A, LRP2BP, ANK1,
FBXO41, C12orf56, SLC22A11, GSPT1, NHERF2, SAMD12, EBAG9, ERICH4, RAD54L, HEY2, LARP7, PPP1R11, MAPKAPK2, VPS72, ZNF395, CXCL8, VAV2, POMK, RUBCN, ZNF385D, ZC3H12A, SLC25A17, ZNF181, ARFGAP1, IQUB,
RNF182, CMTR1, IGSF23, KCNB1, PTPN23, SCTR, MT4, ZNF140, PRKDC, SDHD, REEP4, ZNF500, PRKCG, RNF111, SLC25A13, PLPP5, ZNRF3, OR4C6, RUNX1T1, ARHGAP18, CYP27A1, SH2D3A, LRRC17, SF3B6, UBR4,
GDA, ZMYND12, ATP1A4, KBTBD6, SLC7A6OS, ZNF736, CHRNA1, TANC1, EEF1AKMT1, ZNF721, PAH, TNNT2, PCDHGB4, XIRP2, SHMT2, ZNF281, HSD17B14, DGAT2L6, WDR19, KCNJ2, TAFA2, OSBPL5, CIB2, CEMP1, DHRS1,
EFCAB12, PTPRN, SEMA5A, MAD1L1, ID3, MPZL1, AK2, SUGCT, CFAP54, REC114, IFT52, AP5S1, VPS41, GRIPAP1, NASP, MYH3, CAMK1D, CSTF3, DAXX, ACSS1, TTC8, PAWR, EPC2, ZNF347, NAV3,
ZBTB4, MPIG6B, SERINC4, WDR41, ARL6IP5, ING5, KDM4C, SYNC, ZSWIM9, CDON, ZDHHC23, CYB5R5, EYA1, CFAP206, RIMS2, RNPS1, PIAS4, IGSF11, H2AZ1, GIT1, NSMCE2, VIPAS39, OMA1, M6PR, BMPR1A,
NADSYN1, KRTAP17-1, RTRAF, TM7SF3, CERCAM, BCO1, ANKRD6, KSR2, MATN3, LY6K, NDST4, SLC1A3, ETS1, PRR11, ECHDC2, GLRA1, FOSL1, AKR1D1, FTH1, MAGED1, C1QTNF6, TMEM82, PAQR3, TCOF1, PLPP1,
AURKB, STX7, KMO, IQCJ, CFAP74, LRRC75B, PAFAH1B2, USP42, ANAPC10, ZNF514, HMCN1, CIMIP2A, MAN2A2, NTNG1, LAMA4, TMBIM4, CIMIP2C, ZNF708, TUBA8, SAMD4A, ZDHHC17, VDAC2, ZFAND1, SBF2, SNX19,
H2AC7, CRYBG3, IGLV1-40, ERBB2, S1PR2, ITGB8, DENND6B, LTA4H, DRAM2, PCGF3, TESMIN, RAD23A, TXNDC9, PPP1R7, TECTA, PANX1, TPR, TTI1, PRKRA, IL33R, SNAP29, CARM1, NHEJ1, TCP11L2, KCNAB3,
PAICS, ERMN, TMEM115, SENP3, CAMK2N1, OARD1, TCP11L1, SMG9, CNPPD1, NOTUM, COG8, SNX1, CUL3, IGLV3-10, NDUFS7, BOD1, PPOX, GPR55, RPL3, PRSS55, SLC50A1, NFIX, ABHD14A, DTD2, KXD1,
ANO5, SLC35D4, ODC1, CCDC80, CT62, BCL3, ALDH3A2, EXOSC7, KHK, AFG3L2, SLC43A1, TRIP10, KCNH2, GLMN, ZNF235, PPP1R3E, DEGS2, TEX46, PARP4, MRPS6, GKAP1, PRELID2, CD274, PTK2B, FASTKD2,
PTS, OS9, PPP1R13B, DHX58, DYNC2I1, AK7, TRMT44, MYCT1, TXNRD3, ARSK, TBC1D30, SPIB, CIAPIN1, DCAF7, TMBIM1, CCDC126, AZGP1, RELA, ATF3, GZF1, GCNT2, SLC22A16, PARD6G, CBFA2T2, FN3K,
ZNHIT2, KSR1, WDR20, HSPB6, LRRN3, NINJ1, CEP126, KIF2C, ATP2B4, WDR27, MAP1S, MTERF1, MSANTD3, IFRD2, EXD1, CPNE2, ARSI, IRAK4, PAN3, RFT1, NOP14, CACNG5, NFATC4, PLCB1, PDE6A,
IFI16, GADD45G, OGDH, ERGIC3, BCL9L, BORCS5, WHRN, CD300C, PMAIP1, OR10K2, EFCAB5, WSB1, CYP39A1, STRA6, CMAS, PRSS1, R3HDM2, SHPK, ALG1L2, PPM1H, TTC12, ZBED10P, CALCA, DHPS, COL2A1,
KCNT1, ZNF570, PIAS3, TRAPPC6A, DCTN1, TUBA1C, DELEC1, FHIP1A, GSDME, MRPS17, DDX52, ZNF687, MAPK14, CAST, ETFBKMT, VAMP8, NINL, ARHGEF37, TMED2, IGFLR1, ATAD2, PHPT1, MAP1LC3A, CPSF4, MTBP,
BEND3, NOXO1, MYBL1, VAC14, CDV3, EDN2, VTI1B, HNF4A, KCNAB1, PIK3R1, SLC6A13, IGSF3, TUBGCP5, TUBB2B, CENPN, C3orf38, PIP5KL1, NIPSNAP1, PLAAT1, TSC22D4, EBNA1BP2, TRPM3, CADM1, ARHGEF3, OXGR1,
DNAH12, RSPO1, SEPTIN4, LRRN4, SPACA6, CFAP107, CRIPT, H2AC6, ABTB1, DDX50, NMNAT2, ZNF484, CAD, PHF13, ACOX1, DUS3L, ANKRD33, LHCGR, CLDN9, SCNN1G, MAPRE2, LHFPL7, STRADA, ECHDC1, EPHA8,
P2RY6, TRADD, FH, MTA2, UPK2, POU4F2, KMT2D, XRN1, PKIA, PVALEF, LANCL2, C18orf32, TRA2B, ZNF8, HPCAL4, MEGF10, DUS2, SLCO4A1, NDUFV1, CDC73, ATG7, TUT4, NTN4, PPP1R8, ACYP1,
ASIC1, CHRNA7, ZC3H7B, LSM14B, ZKSCAN1, KCNN2, DYNC2I2, SH3D19, EPG5, ENAM, PDK4, ACTA1, SOWAHA, FPR2, PRPF6, OCIAD1, PHF11, GEMIN2, TRAF4, CCS, CEP162, ARMC8, IFT172, SPTBN2, XPNPEP1,
C10orf90, CLTCL1, LDAH, TRMT9B, SLC6A8, WDFY2, WDTC1, HSP90AB1, ZDHHC13, GATM, SCARB1, STEAP1B, RIOX2, GNG3, UAP1, DGKI, CFAP45, MAU2, ZC3H12C, FRMD1, LZTR1, OAT, BTN2A1, POLQ, TEX9,
PVR, KCMF1, TRIM36, ALDH5A1, SDC3, BIRC3, TBC1D4, TVP23B, SLC38A12, SDHAF3, AFTPH, PNMA8A, G3BP2, D2HGDH, BCL6, STEAP2, NSMF, PDCD7, WDR3, TEX14, NARS1, TLK1, CCL4L1, ANKRD65, GPBP1L1,
GLRA3, SMG6, MMACHC, BRD3, UBE2J1, PNPLA2, MSH3, GCC1, FAHD2A, SCRN2, ZSCAN26, ZNF277, ARRDC2, ATP6V1E2, TMEM259, TMEM98, RAB17, RANBP10, PCDH1, CCL15, SYNJ2BP-COX16, ANXA5, IDH3A, LDLRAP1, TMEM43,
HCFC2, TRAJ49, TTF2, BORCS8, FAM78A, FBXL9P, DPH1, ZNF724, TTC39A, PREX2, GOLT1A, RSPH3, DCTN5, PHF23, CTNNA1, ATF7-NPFF, RHEB, INSRR, CDK5R2, MMP28, NMNAT3, DENND2A, SLC8A2, ATP5F1B, KAT2B,
MED29, RAET1L, THBS2, TBC1D23, CDC42EP4, PCBP4, BICRA, PLEKHA5, PHLPP1, PKD1, TBX3, ANKRD24, REPIN1, GRHL3, GSDMD, DEF8, FAM50B, THEM6, INPP5E, CDCA7L, RBMS1, POLR3A, AHRR, ULBP2, SH3KBP1,
MECR, DKC1, AATF, PLOD3, ARPP19, AP1M2, HEXD, RPS9, RUFY4, VWDE, PAM, NOL4, EPHB3, SRRM1, SETD5, DRC9, UCP3, TMEM33, CCPG1, BRD4, ZFP14, TAC3, DHDDS, ZNF547, MARCHF7,
NPAS3, CHCHD10, SH3GL1, ZNF829, SLC25A28, RGP1, UBE3C, EXOC7, DENND1B, PRDM8, HILPDA, NOL12, CD86, FUBP1, ZNF3, KCTD10, MRPS22, ZNF433, MC1R, RFPL2, CHRM3, NCDN, CETN3, SGK3, TBC1D16,
HSD17B8, FAM234A, SYNJ1, LFNG, KCNJ10, MAP3K8, CCDC18, CEBPB, OR4A47, TGM2, ANKRD62, BCO2, PTP4A2, PHKA1, ZXDC, CCDC177, C11orf21, ABHD11, SYSRN, RBM43, ZBTB12, LRR1, MRPL14, CLDND1, CACHD1,
NTAN1, CAPS, ZNF410, RBM14, ENPP2, PRRC2C, LRRC32, CACNA1A, MAMDC4, DRAP1, GARIN5A, MGME1, ABHD14B, PHACTR3, CFAP96, NEUROD2, SESN2, UEVLD, SGO2, SVOPL, RGS9BP, SMC3, PCSK6, CALHM1, FAM174C,
NAB2, NAT9, LRCH4, TRIR, CAVIN3, SLC19A3, ZNF766, C6orf132, IFFO2, AKAP5, DYNLT5, PRSS8, TBL2, ALDH2, PDLIM5, TMEM160, HSPH1, CEP44, ATXN7L2, RNF41, MLLT6, THSD8, INCA1, NDUFS3, CCDC88C,
SYT4, BOD1L1, BAHCC1, MTF1, PLA2G2F, SLC11A2, USP37, EMC1, CHLSN, BOLA1, FAM135A, RPF1, DNM3, DCX, FBXO22, KIFC1, TRIP12, PDE10A, ATP8A1, CAPN7, ZNF276, FAAP100, NDUFC2, CCDC9, FAM227B,
PIGL, TOP1MT, LSAMP, VTA1, LRRC58, PCBP3, CCDC15, DOLPP1, NIPAL3, NECAP2, HSP90AA1, KATNB1, TUNAR, WDR48, TUBGCP2, STMP1, TRAPPC13, ABCG4, UNC119, AMBRA1, KIT, CXXC1, PCNX3, MINDY1, SKP1,
PLBD1, ARHGAP23, DNAAF3, HYDIN, PROKR1, EEA1, RBM6, AMZ1, OPA1, DHX34, CACNG6, AMOTL1, LBX2, TSSK6, TUBGCP6, PHYHIPL, UBA5, LCORL, RBM4B, ANKRD34B, VWA5B1, GNA14, OR2L2, CARHSP1, AP1G1,
DR1, RHOD, ACTG1, PROM2, XTBD1, PEX3, FKBP7, RNF146, MAP2K1, DDX55, IGSF5, SHANK2, STEAP4, SLC5A8, KDM3B, GATB, NFATC3, LMX1A, KLK11, DHTKD1, RFC4, OLR1, CLEC4M, ALG6, TTC23,
PASK, PA2G4, ERH, HMG20B, TMCO2, GATAD2B, SREBF2, RNF20, ADPRHL1, ACBD6, NLRX1, KLHDC10, C2orf66, ACOT2, CCDC33, SNRPD2, CFAP251, PRR15, NPLOC4, EPHX2, SNAP23, ORC4, CASC3, RUNDC3A, PBK,
ZIC2, TRPC7, IL15, CDC42SE1, RFC3, PDP1, TOR3A, MGA, PFAS, SLC7A6, C1orf159, UHMK1, SNAP91, NFKBIL1, EIF4E, AGAP3, OSBP, LAPTM5, ADCK5, SIPA1, DPH5, GTF2IRD1, DNASE1L2, ARMH1, RAB34,
SCP2, DOCK2, MLH3, ACOT13, LIN37, NPHS1, UBE2Q1, C8orf44, PTMS, COL22A1, FGF9, CAB39, ZPR1, GTF2A1, BMERB1, NTM, GPBP1, HSD3B2, TRPC6, LRP8, SAC3D1, CACNA2D1, SERPIND1, EFCAB14, DLX3,
WNT7A, GGT7, CFAP58, TRIM47, RTTN, SULT1A1, RAB18, ST7, TRIM7, TTLL5, TLE4, ELP6, MROH7, DUSP3, DLG2, ADK, IGSF21, KRT18, CALM2, HEPACAM, TUBG2, KLHL28, MTG2, SGTB, TDG,
OR2W3, KIAA1328, IDH2, TMEM204, SYNJ2BP, BLOC1S3, GTSF1, FAM120AOS, TSPAN15, HOOK1, ETFB, SLITRK5, RRAGA, CASP5, NUP37, HSD17B7, SLC25A12, FAM81A, SEMA6D, ABCB10, PRPF40A, PSD3, MED11, TTC14, PHLDB1,
ZNF112, ATP13A4, MKNK1, TRIM16L, CTSE, AHCTF1, NR2F6, NRBP1, UBE2D4, PIK3C3, EIF2B1, RAB3IP, NCOA1, MMP7, DCTN3, PLEKHM2, TNFRSF1A, TSSC4, RPF2, DCUN1D4, ZNF773, CCDC144NL, ZNF556, TRAV8-1, PLXNC1,
CORO1C, BTG4, AMPD1, STAT6, MED31, TAF5, FJX1, GNG8, DTX1, MARCHF5, DIAPH3, LRRC46, PFKFB1, MIER3, ERI3, HOXB3, NUBP2, ZNF711, UBXN6, TAF1L, CYB5D2, CORO2A, RNF138, E2F3, PTCH1,
OTOG, EPHB1, YBX2, HTR3A, BCL10, PDCD5, TOR4A, ZZZ3, GEMIN6, POM121L2, LCE1B, TRIT1, PHC1, PTPRF, SLC35A1, MMP16, NTNG2, JAM3, PSIP1, KEAP1, TTLL7, SLC5A6, AMN1, HSPA4, HOOK2,
GLRX5, STK25, YBEY, PACRG, ZNF384, HIP1, CFAP410, DUSP28, PML, TEX52, TGFBR3L, C7orf57, PAQR8, YEATS2, NCKIPSD, RPL34, EXO5, SELE, CPM, CDC42EP3, INSM1, CASTOR1, ZFHX4, NOVA2, CMSS1,
PRPF19, CNOT2, SLC36A4, POLR3E, RGS1, RINL, MTDH, PPARGC1B, SHBG, AGK, MGST1, H2BC26, PLP2, DNAJC24, C2orf68, GCGR, AMH, ARL2, ZNF24, KIFC3, POLDIP3, INTS15, SANBR, CREBBP, SF3A2,
TMEM117, ANG, ARL8B, THRSP, EDAR, TANGO6, CDIPT, PRUNE2, SPATS2, RASSF5, LSG1, PYCR2, XPC, COL1A1, HMGCR, MARCHF6, ZNF233, SDK2, ZNF350, PLXNB1, COPA, LGALS3BP, MPZL3, QARS1, NOL3,
SH3BGRL3, CAPRIN1, TEX44, GINS1, ENOX1, BCR, C11orf96, KBTBD4, SLC39A7, DPP3, CLIP2, HYCC1, RILP, SHTN1, HSPA9, MRPL16, SLC5A9, SMIM35, PKP2, ZNF335, LCNL1, RPL23, SLC16A7, PLXDC1, TRPM5,
MOSPD3, PKP1, ANKRD35, CNTN6, RPL8, ST3GAL4, UBAP1L, E2F6, AGPAT3, COX6A1, ALDH3B2, CHURC1-FNTB, RFX1, VIL1, INPP5B, APEH, H2BC5, SLC25A11, MOCOS, LRRC74B, ZNF205, DOP1B, ZNF891, JKAMP, FLT3,
TRPV6, OAZ3, ZNF846, TTC39C, TMEM208, ARID1A, DYNLT1, TAFAZZIN, MUS81, NIPBL, NAIF1, IGF2BP3, S100A7A, RPL6, NAB1, RAD51AP1, RTBDN, IL6R, FLII, CHAF1B, ASH1L, RRM2, PLPBP, LARP1B, ZFPM2,
PDCD6, DALRD3, AACS, PLXNB3, UQCC3, RBM3, TACC3, ALPK1, ARV1, RBM34, ADPGK, N4BP2, TMED7, STK36, TTLL1, ANKRD66, BNIP5, NRXN1, DDX21, CDKN2C, SOAT1, TMEM45B, SERPINB8, ESRRG, MRPL11,
BHLHE40, RDX, KRTAP12-2, MAZ, AASDHPPT, RAB3D, MIB1, RBAK-RBAKDN, PDK1, NMS, PRR36, MAGI1, SLC22A17, SEC14L1, SLC19A1, HSBP1, PIERCE2, TSPAN32, ZMYM4, RAB9B, FHAD1, PSMD6, CLTB, MIPOL1, ARL6IP1,
MAP2, OCC1, SRSF11, ZCCHC7, NCALD, SLC11A1, STAU1, OR3A1, SPATA20, MXI1, IRF3, GSK3B, SHKBP1, CHRNB2, RAD9A, DENND3, AP2B1, HACL1, SOCS1, AVPR2, GBP7, WDR5B, CPAP, TBCA, HUNK,
PPP1R21, ST8SIA1, B4GALNT4, PPP2R3C, RNF14, GALNT2, CA6, ASAH1, OTULIN, PIGC, WDR25, GNL3, FOXA2, MISP, UCN3, FAM193A, TRAPPC5, DCPS, GPR31, NCAM1, NRDC, MVB12A, SIGMAR1, DDRGK1, TNFRSF19,
USP14, HSPA2, ATP6AP2, EFCAB7, PPP1R3C, CSNK2B, ARAP3, CCDC13, OGG1, RTN4RL2, ZNF561, PARK7, HPS4, PRR3, TNRC6C, ZNF613, CNOT8, HPF1, ZNF821, SH3BP1, THUMPD3, MCTS1, SYNRG, MTMR3, EGFL7,
ELL2, LRRC8C, NRM, MAD2L1BP, MAGOH, PDS5A, RASGRP3, MEF2C, TIGD3, LTBP4, C1orf50, PLEKHA8, KLK10, FYTTD1, SFPQ, PSMB3, SEC62, DDX18, HOXA1, GABARAPL1, GDPD3, RREB1, PEPD, MICOS10, SLFN11,
USE1, RYR2, RPL18, FGL2, DCAF6, CDKN2AIP, SIT1, FNBP1L, C1QTNF1, TEPSIN, ZBTB1, KLHL42, RBM28, AMZ2, IST1, SHARPIN, SWT1, HNF1A, RAB3B, SLC27A1, GPR3, E2F5, DPP9, FAM133A, ATP6V1C2,
ASB13, ANKS3, OPRL1, PLLP, HAGHL, PHF19, ABCA7, XRRA1, PCMTD1, CIRSR, GLS2, GLCE, NEB, FBXL20, MTURN, NRG4, RADIL, SSBP3, ECPAS, MAK, TRAJ27, MED12L, CDCP2, PPP2CA, KLHDC3,
IRF2, NYAP2, ACSS2, MT3, ZNF622, CDC50B, SLC12A2, NYAP1, ZNF354A, INHBE, SNPH, USF1, APOC2, RUVBL2, DTNA, NRDE2, MFSD6, ITGAM, AP1B1, NCS1, CFAP157, EEF1G, ZNF383, TRIM62, FAM174B,
RAB37, DPM1, SCYL2, CALR, TRIM27, ANKUB1, RMDN2, ADAMTS12, LRRC4C, HSPA4L, PAK1, ZNF496, ANKDD1A, POU2AF1, CDC45, RFX3, NSFL1C, LMO2, CCDC183, C1orf174, ELP3, IL10RA, ENTPD2, VPS45, CP,
USP33, PARVB, COL20A1, KCNE1, MEF2A, NNT, TMEM17, XAF1, WNT10A, ZNF385B, RNF214, NTN3, YTHDF3, LEKR1, NCBP1, ST6GALNAC5, PSMB6, MIB2, SPRR1B, MGAT4C, TRIM66, HSPA1A, C9orf78, EIF3E, TRGJ1,
CERS4, MT-CO3, B3GNT9, CSAD, MYO5B, COMMD9, CEP350, PAFAH1B3, ITPKA, RPL38, TSLIG2, CCNT1, TCEAL1, KHDRBS2, GSDMA, TANK, WFIKKN2, PEA15, PPP1R16A, CYP51A1, PELI3, MRPL9, NSL1, ARHGEF1, ACY3,
CCNA1, ADTRP, ACP6, PRPS2, EYS, WDCP, CANX, HECTD1, GPR137, SLC33A2, SKA1, ANP32E, ERBB3, FGF18, NDUFAF8, TBC1D17, CECR2, PTPRE, DOCK8, IAH1, PCBD2, PDGFRB, MVD, GCLC, CKAP4,
MCL1, ITPKC, ARHGAP32, CNTRL, ATP6V0E2, ZNF784, HSD17B10, IER5L, IL20RB, DOT1L, CPSF1, SLX9, KCP, SLC28A3, TMSB4X, GRK4, CCDC187, PLEKHH1, TP53BP1, KDM7A, GALK1, MTMR11, SLC25A30, GRB14, ZMYND8,
VPS11, CENPO, CLDN25, CCNG2, DNAJC27, TNFRSF14, PRAP1, COMMD5, ZNF672, CAV1, YIPF2, TRIP4, NAGS, MLLT11, CMKLR1, KCTD12, SPA17, MUCL1, WDR89, H2BC3, FXR1, HEBP1, SLC39A6, GPAA1, PACS2,
LTF, SMAD3, GNB2, BANP, MIOS, FAM217B, VNN1, ARID5B, ENC1, YBX3, RAB25, COX14, STMN3, PPME1, IGLV4-69, CABP5, TOX3, DYNC1LI2, KCNE4, VPS54, TMEM225, ATP23, KLRK1, FADS1, PYGO1,
ACAP3, STRIP1, PSMD5, ZNF527, SDR42E1, MACC1, ARL4A, BPHL, C21orf91, BTF3L4, PTEN, PI4K2B, LUC7L3, HDGFL3, RNF216, MCAM, LINGO3, EIF4EBP1, MRM2, SLC25A6, SPINT1, SPPL3, EIF4G1, TAGLN3, GNB1L,
ANKRD16, CTSB, LINC03040, ADGRG1, TMEM145, SPTBN4, ACOT11, APLP2, NCOR1, RTN4, TBC1D14, ACVR1, SLAMF7, MIPEP, NLRP10, GALK2, VCPIP1, ZNF385C, FTCDNL1, MRNIP, ZNF503, PIGP, ANKRD18B, KIF12, PPT1,
CMC2, ACP2, DEDD, HOXD12, ACTR5, DSCAML1, UQCC2, TIPRL, TEFM, PIF1, ZNF559, TLR8, RPTOR, SLC9A5, FLYWCH2, ANKZF1, ADGRF2P, FNDC8, KCNJ5-AS1, TMEM25, CDK4, IL23R, SLC2A11, TMC8, RPS6KA3,
PKN3, SLCO2B1, CISD3, SAP130, ARTN, EEF1D, INTS7, GZMB, TAF11L12, COX15, BRI3, NRL, HINT1, UBE2V1, MARCHF2, ELOB, METTL2A, TMCO6, RBKS, LMO1, HERC4, NBEA, TRIM4, COQ8A, PUM2,
STMND1, RBM8A, TEX264, MAD2L1, FAM13B, DDHD2, UCHL3, IGLV6-57, C11orf65, ELAVL4, TFEB, IFT22, HNRNPR, HPSE, BUD31, PHETA1, MT-ND6, POP4, ITK, GJB1, SMARCA5, LRRCC1, ADCY7, GMFB, ZSCAN25,
RERE, EIF4E3, KIAA0930, SLC14A2, CMTM3, GPATCH3, GPR37L1, CEP20, CTSK, RTN1, RHBDF1, SDCBP2, PEX6, SERPINI1, NDUFB6, CGRRF1, CIART, XKR8, TNRC6A, ZER1, CCM2, PCF11, FZD2, CLN5, USP18,
IGSF8, ZEB2, GTPBP2, TSC2, GABPB1, CABP7, NEIL1, ATP10D, SLC39A9, EFR3B, MYL6, CCL16, TMEM65, SPN, KCND3, ATP6V1G2, TMEM41A, C6, IGKV2D-40, KCNH8, CDPF1, ZDHHC8, TRIM55, DHX33, CPA3,
ATPAF1, C6orf163, RPLP2, WDR1, B3GNT5, CCDC141, VOPP1, EXTL3, PGAP1, GGH, FIBP, NNMT, PRDX5, TMEM256-PLSCR3, ABCE1, CCNJL, CIMIP1, TSPEAR, PPM1A, ZNF782, SETD7, TSG101, NKAIN1, ATP6V1G2-DDX39B, POC1B-GALNT4,
DAB2, CACNA2D4, ANKRD9, LRTOMT, EFNA5, CDADC1, LIMCH1, ANAPC4, POPDC3, INTS11, RND3, PRKACB, MTA1, EHBP1, KREMEN2, MYO1A, POMT2, COL21A1, CPVL, PMM2, CALN1, RAB10, TTL, ZNF620, APBA1,
RAB42, CASP8, TNPO1, MMP23B, DCUN1D5, SOX4, STX6, SRP9, TATDN2, PLEKHB2, CELF6, ANKRD42, RANGRF, TOM1L2, NFU1, CPNE9, KDM1A, CHD6, IL17C, LIN9, EXPH5, DYRK2, SLC25A3, VPS26B, STIMATE,
NKD2, ATPAF2, KITLG, MAP1LC3C, CCSAP, RNASE13, IGLV3-12, FSIP2, PTCD3, PRSS21, SSTR2, RAB5B, NHLH1, KCNN3, COX16, GALNT13, DECR1, GDAP1L1, RNF19A, SCAMP5, GRIK5, BLVRA, TRMT1L, C7, SCHIP1,
ANKRD13A, ZNF789, FGFR1, SUSD2, NME1, RFC2, CCNO, CENPBD1P, TRIM45, DIP2B, PGGT1B, SDK1, SMAD2, SCAMP3, ZNF630, GRK1, PRND, MAP4K4, NLRP6, JAZF1, CEL, SETDB1, ALDH4A1, MNAT1, TAOK1,
MASP2, RASAL1, RABL3, CA9, PEX39, GUSB, SLITRK4, CCP110, TBCCD1, MRPL40, ZSCAN5C, TMCC1, RABL6, NBPF15, MROH2B, EPS8L2, AOX1, PHOSPHO1, ZNF93, INO80, SYNPO2L, SPRYD3, PCGF2, ELL, HESX1,
SHOX2, ODF4, ST3GAL3, PRPF38B, PRDM2, RPRML, RPL32, RCN1, C2orf15, RAD51, TCN2, STPG1, RASA4B, IFNA1, MBD5, CD4, OR13G1, NSMCE4A, SLC36A1, CAPN12, TAGLN2, SPC24, HDAC10, FIGN, CALCR,
SLC16A3, CDC25A, CYLD, MRPL34, ZNF138, ZYX, GHDC, FGG, GRB10, NOLC1, VWA5A, TSPAN2, MAST3, EVL, SLC22A8, TNS1, CARINH, PIK3R3, PARP16, SEPTIN12, BOK, TAC4, LHX4, ACP5, ZC3HAV1,
FNDC3A, NEDD4L, PLCXD2, TSNAX-DISC1, NRP1, MICALL2, TRIM8, EDDM3A, NSG2, AP3M1, LTB4R, SELENON, ZNF639, GOLGA8A, SNW1, ZNF511, SSBP4, NDUFB7, PGD, KIF23, KRT83, SAXO5, NLRP2, DCUN1D2, ADAMTSL1,
CLHC1, LIFR, AKTIP, TFCP2, DDX56, NECTIN1, PPARGC1A, NR3C1, COMMD10, CHMP4B, ASB4, PFKFB2, CUL4A, SRRD, TET3, NIT1, RPS5, CHRM5, FGF10, MTREX, SLC71A2, TRIB2, SNORC, PRICKLE1, NUB1,
SCAPER, GFUS, CADPS, LTB4R2, ZDHHC11, NDUFB5, SARAF, FYB1, NENF, ARHGAP33, PTPRK, PIGW, DNER, MRPS18B, TSPAN12, C7orf33, DDX54, PDZD9, TUBA4A, TBXA2R, SAR1A, RNF157, CUZD1, KLRG1, MGAT3,
ELFN2, GOT2, NBPF12, PSEN2, TM4SF19, MYLK3, USHBP1, MSS51, CABIN1, TRAV18, DDX24, ATG9B, GPR161, CHD3, SRI, PRELID1, ZNF169, LGR6, MED7, CHTF18, EPC1, ARID4A, TMED6, MTSS1, IFT70A,
UBQLN1, HERPUD2, SYT8, FTO, KAZALD1, PTPN18, TNRC18, MRPL19, LRP5, CARD10, SUN1, DMXL2, CSF2RA, IPO11, NBL1, SART1, MRPL10, MOSPD1, VCPKMT, DIP2C-AS1, SELENOW, LELP1, GGACT, DPAGT1, KIF1C,
IGSF1, VPREB1, CCZ1B, FBLN7, TOMM40, ELN, DNAAF9, ZSWIM4, CNTF, ACAP1, RHAG, PKD1L1, MRPL35, TTC19, SRD5A3, ITGB3BP, WIPI1, PSD4, PATJ, MT-CO1, FAM219B, CHCHD7, SRSF9, HMGA1, TMEM185B,
SEPSECS, PPP1R1C, AP3B2, HS3ST1, SCAND3, ATP5F1A, AQP3, INTS6, MMP12, CNOT11, MIS12, MBTD1, ABHD2, COLGALT2, TRBJ1-4, ESR2, PPM1F, FSTL3, RNASEH2A, TSKU, ACAD11, SNRNP35, OST4, MTMR9, MED18,
EIPR1, SRPK1, KICS2, BCAN, NFKB2, HES1, PNMA8C, MRPL49, GPX6, SLC26A7, DEGS1, GNRH2, LRRC9, RAD52, KLHL23, PSMA1, PSD, EHBP1L1, DAPK3, CPSF7, MRPL1, INTS8, FBXW10, GPT2, HMBOX1,
DYNLT4, NDRG2, THAP4, CREB3L4, RWDD2B, TMEM230, ADGRE2, PRKAR1A, TBC1D12, PRLH, CD99L2, NPR2, EPB41, GNL1, ADCY1, FIGNL1, CYBRD1, IGHV6-1, RAB15, VWA1, EHF, CMTM7, CRYBA2, BACH1, FBXL6,
FCER1A, HNF4G, TRAV41, HLCS, EPB41L4B, SAXO2, SFT2D2, EIF2AK3, VEPH1, FAM228B, HES4, SAMHD1, USP41P, C9, CCL15-CCL14, SINHCAF, PGBDF, HARBI1, PDE4D, PPM1N, MYORG, LUC7L2, ENHO, DGLUCY, ESRP1,
NECAB1, KTI12, GPATCH11, KRTAP5-8, HES5, DGKD, LDB3, CLASP2, CCDC88A, ZNF790, NME3, HAUS4, MICOS13, MKNK2, ANKLE2, OR2Z1, EHMT1, RNF34, TRAM2, TSPAN31, SCAMP4, ZNF614, LYAR, TTYH2, CACNA1D,
PPP4R3B, MLLT3, NPNT, DNAJC8, ZNF101, FBXO32, RPA2, CIDEC, MRE11, UACA, MTTP, SMG7, NR2E3, RASSF8, LRP3, CYB5D1, TMPRSS6, TLE6, IFI27L2, RSAD2, C1QBP, RGS9, NFE2L3, LRP1, EPHA10,
CROT, SNAP47, L3HYPDH, CFAP20, SRFBP1, SENP7, POLR1A, ARHGAP25, PRKAB1, ZNF594, PPP1R12A, ARL13B, TGFB1, FCHO2, CITED1, RFXAP, AFMID, PDZD2, DNASE1, DOP1A, LCMT1, ABCF1, EEF2K, DCP1A, INTS9,
TFAP2A, PTPRCAP, MTHFD1L, CHST12, ETV4, STOX2, NCKAP1, GSTCD, EMP1, MMEL1, MAP3K1, FAXC, CD160, MCTP1, CLK1, NEURL1, ATP6V0A1, CEP295, GPAT4, TNFRSF17, NUMB, ADGRB3, SPINDOC, FYB2, TXNDC11,
PPIL3, CD19, GXYLT2, CALHM2, GGT6, CARD14, MTARC1, OVOL2, TKT, CCDC47, MPV17, MRPS31, ARHGAP9, FOXP2, DOCK3, LNPEP, CNRIP1, TFF3, CAB39L, FBXO6, DRC5, RNASEH2B, ZBBX, JTB, SMAP2,
ERC2, SEMA3F, AOPEP, TLE5, FAM221A, CYP19A1, RPH3A, GABBR1, HK3, KAZN, SF3B3, MYDGF, KIAA0232, STYX, PLSCR1, SOCS4, MTCL2, PIH1D2, FMNL1, LURAP1L, EFCAB3, PRR23C, ZFYVE1, NAE1, MGAM,
WBP1, LONP1, SGPP2, HTR1A, SLAMF6, SNX11, CYB5A, PFN2, ANAPC15, MME, LIMS2, GPR21, SYBU, IL12A, GALNT4, CERS5, PRMT2, RALGAPA2, EPN2, OR9A4, CCDC12, NR4A2, PIGK, NOL11, LMAN1,
UPP1, CDK20, USP38, MRPL28, CYTH1, IGLV7-46, SCRIB, SLC25A19, PLEKHA4, ADAMTSL2, APC2, ITLN1, COX19, LLGL2, FMNL3, SPAG1, SLC17A8, BTBD2, MRPS35, CADM4, GDF5-AS1, SNRPD3, CACNA1I, KLHL7, METTL4,
SFTA3, DNAL1, PHLDA3, RELL1, HDGFL2, PPEF2, ATP6V0D2, LIMA1, ACSM2B, MAP2K5, EML4, LCE1E, ZG16B, UPF3A, EIF2AK4, SYT11, LCK, LBR, PRSS51, DGKG, DNAH9, PLXND1, GOLIM4, TMEM169, RAB11FIP3,
NAXD, THBS3, TNFRSF25, PDCD4, CAMTA2, CHIC2, PIM3, IGSF9, LYRM2, APC, ZNF92, HSF1, CA13, AP3S2, NUDT13, MEX3C, EIF4H, AKIP1, GBX2, STUB1, DACT3, ARPC5L, ASPSCR1, RCHY1, CDC14A,
SLC39A13, LAPTM4A, ATP6V1B1, CTNNB1, ZACN, ALG1, SH3PXD2A, METTL16, MAVS, ACY1, AP5Z1, TBX19, CLDN12, FANK1, ISM2, KCNG3, C11orf68, CCND3, HIF3A, LYPD5, FILIP1L, RIN3, MSRB2, ZBTB44, ACTL10,
FFAR3, PIGB, ASCC1, FOXRED1, XRN2, TRAPPC6B, TTC9, SLC39A3, UBE2QL1, PPP4R3A, GALR1, RPS27L, CAPN13, GON4L, ZNF48, RHEBL1, SIK3, TARBP2, PINK1, TRMT10A, PLEKHG7, CENPA, TBC1D24, TMEM63C, RP2,
PHF21B, CEACAM21, RSRP1, TBX4, HIBCH, WLS, ZNF202, GNMT, YARS2, IGHV3-15, CTCF, TEDC1, MPPE1, KDM5A, CARS2, CCDC186, SNAPC4, HDAC1, RUVBL1, PPL, MECOM, ACVRL1, KCNMA1, SFT2D3, SYNPO,
TZMP1, SMC5, CTDNEP1, KANK4, TRHDE, NKX2-1, SCLY, ACACB, CCDC122, MYO1D, SERTAD3, PRCP, DAPP1, DNAH11, PROSER3, BCKDK, MEN1, ZNF843, VWA5B2, MCRIP1, TEF, MVP, HDAC4, FAM53A, TAF6L,
BCL2L13, GATC, EIF3L, AK3, SATB2, TRAV6, GON7, PIGN, SLC17A9, PLEKHH3, CDH17, CATSPERE, ZNF487, CAMK2G, RAX, PTPN4, GIPR, FBXO33, KIAA1958, FOXN2, SLC27A2, SPRYD4, URM1, ATP13A2, SHF,
EOLA2, SIDT1, PRKAA1, KIFC2, TMEM127, PSMB9, IPO5, RTF1, KCNK10, B4GALNT3, ATAT1, PPM1G, STPG4, CNKSR2, DHX35, EPN3, C1orf21, BLCAP, RPL36, FGD6, PACSIN3, GRK6, SH3BP5L, C8orf33, CELF1,
CD72, IGLV5-45, NHLRC3, DDIT3, PRR5-ARHGAP8, TRIM3, WDR46, CDC42EP2, HDGF, NDUFS2, TAOK2, SNX27, NUMA1, NAPRT, NWD1, ZNF747, FBXL22, TMEM14A, INTS12, PIEZO2, NSUN5, TMPRSS3, DHRS9, MFAP4, RNGTT,
RNF130, ARHGAP1, COG5, NUDT4, WRAP53, CEP135, PSMD10, RPL12, RPLP0, RORA, DEAF1, ST14, TMEM40, LZIC, LRRC8D, NUDT22, KDM6A, FABP12, MTRR, QPRT, TMTC4, NDUFC1, FZD1, CZIB, ZMAT4,
NDOR1, ATXN2L, TRERF1, MSH6, RUBCNL, RAP2B, ABHD17A, C15orf62, GNPNAT1, CALB2, MTERF4, UQCRC1, PPP1R2, PRR14, RBM27, CNOT12, HIGD1A, FDX2, ZNF814, C19orf38, CD3D, COG2, GNAI2, IRF2BPL, DNAJA1,
PJVK, TMEM192, CHURC1, ZNF66, TLR10, TOR1AIP2, GBP4, MGAT1, ZCCHC2, SLC3A2, ZNF646, TXLNB, MED24, DSE, DNMT3L, TPCN1, ERCC1, C1QA, P2RX7, VARS2, SLC25A24, HNRNPH3, RDH11, C6orf141, RALGPS1,
DCAF4, KALRN, DHX16, ARHGAP8, UTP15, ARFGEF3, ODAD1, MRPL15, ACOX3, BPTF, JPT1, SDCCAG8, SACK1E, SLC68A1, MS4A15, ADI1, GPATCH4, SYT13, MAN1A1, MAFB, ABL2, ERCC5, KIAA1671, LPIN3, EMSY,
ARHGEF11, ZSCAN5A, NUP98, ACTRT3, C1orf53, GNG5, MTX1, PXYLP1, CDK19, AAGAB, NFIA, PPP1R1B, TRAIP, NIBAN2, PABPN1, L3MBTL3, GRIK4, LPIN1, AIF1L, POLA2, PLOD2, ZNF705A, SCML4, GALT, ERGIC1,
CRYL1, ROGDI, TRAV3, PLB1, SLC30A7, PSMG4, CDK5, MT-ATP8, KRTAP15-1, UBXN2B, KLF10, TXNDC15, GRWD1, HMSD, IQCF5, FFAR2, DET1, SMPD3, NSMAF, VPS16, PHYHIP, HLF, GRIK3, BMP8A, OPN4,
MSMO1, ACBD4, MAFF, ZNF532, SDCBP, FBXO24, MALL, CROCC, DLGAP5, ZNG1E, UQCC1, GLO1, ZNF451, GP6, TRAF3, POLR3F, MUC4, FAM9B, ARHGEF40, TIMM21, LHX6, BACH2, MARCHF9, RPS20, SPRY4,
KAT5, TAF3, JMY, SNX17, KIAA1191, IL1RAP, TSNAXIP1, XRCC5, FITM1, ZNF791, PLAAT2, NUP93, EIF2AK2, USP28, SERINC2, H2BC17, RBM4, ANKMY1, POU2F1, PDCD2L, RFX2, PDSS2, ATG16L2, CAMKK1, SLC12A6,
ZBTB49, KRT6A, HMGN5, AGT, RSL1D1, SCO2, ADAM8, ALPI, PLA2G4C, CD1E, SCAF11, FAM240C, RAB11FIP4, ARVCF, CIMAP1B, CDC27, PSMC3, DRC8, RIMS1, CHRNE, MED6, NUDT15, EXOC3L4, FCGRT, MTMR7,
USP11, MRPS21, SDF2, GRIN1, SLC51B, MYCBP2, CDK13, MBNL1, SCNN1D, NTRK1, PSMD3, NFS1, PRR7, TPGS1, EIF3K, NSUN7, TMEM53, ATG4C, RALY, TBC1D2B, GNG12, WDR81, ITGB1, STPG2, TMEM201,
ACBD3, FRMD3, RAPGEF5, FGL1, EPHX1, RTN4IP1, CSRNP2, SLC6A14, TAF9, CRACDL, STK10, EP300, GPR12, FAM220A, CKAP5, TUBA1B, SLC25A37, UBAP2L, PIEZO1, RPS8, MTFR1L, CTNS, ESPL1, PRCC, TPRN,
SUPT20H, AUTS2, PNMA1, EGFR, PDE6B, MVB12B, PDE1A, MTAP, FAM163B, CDK5RAP3, EVX1, TRPM4, RITA1, SMIM22, SYT5, NEURL4, GPR6, ZNF610, TCP1, AGL, SLC35H1, GCKR, ITIH4, U2AF2, ZNF681,
DNAAF5, PITPNM2, STK32C, NCEH1, GLTP, TLDC2, ELAPOR2, RETREG2, TSNAX, ATOH8, NUS1, GCH1, ANKRD13C, EIF3F, DENND5B, ATP6V1F, OVGP1, PKNOX2, CCT7, CORO7, BDKRB2, ZSCAN32, ALPL, ECE1, PBRM1,
RWDD1, EHD1, DUSP22, BPIFA1, GOLGA4, KAT2A, PPP1R37, NCAPG2, ELOF1, CRISP2, ARHGEF18, PCDHA8, MGST2, SACS, CFAP46, LRRC71, FBXW4, KIF6, TRAF7, DDX46, EXOSC4, ELOC, EPB41L1, TCIRG1, BCS1L,
PPFIA3, FRYL, CRYZ, ALDH1L1, NFAT5, FAXDC2, SNX4, ARID4B, RECQL, TP73, RAP1GAP2, DNAJB4, C12orf43, EPRS1, ARMC7, ACAD8, ACOT8, N4BP2L1, MNX1, PRELID3A, PRR15L, GPR88, LONRF2, TRIM67, RBPJ,
MRO, ZNF581, MEMO1, LAMP5, MINDY2, BCDIN3D, WIZ, DUSP29, ZCCHC4, ARL5A, NTMT2, RPS2, KCNJ9, PIK3AP1, PLEKHG4B, SLAMF9, RGL2, EPB41L5, C19orf85, DNAI4, CD82, IL12RB1, PSMB8, AGAP1, AP1S3

Transcription factor: ASCL1 (achaete-scute family bHLH transcription factor 1)
